# negative regulation of cellular response to drug

Organism: Rattus norvegicus
Source: Gene Ontology annotations
Aspect: biological process
Evidence codes: ISO sequence orthology

Any process that stops, prevents or reduces the frequency, rate or extent of cellular response to drug.

Genes annotated directly (1):
- Mir130b (microRNA 130b): acts upstream of, ISO

Identifier: GO:2001039
Parent terms: is a negative regulation of cellular process; is a negative regulation of response to drug; is a regulation of cellular response to drug
Regulates: negatively regulates cellular response to xenobiotic stimulus
